# Nedd8 transferases (NEDD8T)

Organism: Drosophila melanogaster
Source: FlyBase gene groups

Members (5):
- UbcE2M (NEDD8-conjugating enzyme UbcE2M)
- Roc1b (Regulator of cullins 1b)
- Diap1 (Death-associated inhibitor of apoptosis 1)
- Roc1a (Regulator of cullins 1a)
- Roc2 (Regulator of cullins 2)

Identifier: FBgg0001219
Parent terms: subgroup of Ubiquitin-like protein transferases (ULT)
